epiblast cell-extraembryonic ectoderm cell signaling involved in anterior/posterior axis specification (GO:0060802)
Mus musculus, miEAA, GO Annotations indirect mature

microRNAs (4):
- mmu-miR-467f
- mmu-miR-669m-3p
- mmu-miR-466n-3p
- mmu-miR-466f-3p
